SERPINA6
Homo sapiens, Harmonizome dataset Pathway Commons Protein-Protein Interactions

serpin peptidase inhibitor, clade A (alpha-1 antiproteinase, antitrypsin), member 6. This gene encodes an alpha-globulin protein with corticosteroid-binding properties. This is the major transport protein for glucorticoids and progestins in the blood of most vertebrates. The gene localizes to a chromosomal region containing several closely related serine protease inhibitors which may have evolved by duplication events. [provided by RefSeq, Jul 2008] (NCBI Entrez Gene Database, 866)

Link: http://www.ncbi.nlm.nih.gov/gene/866
Set type: interacting protein
Association: protein-protein associations from low-throughput or high-throughput protein-protein interaction data
Measurement: association by data aggregation

Genes (3):
HNF1A FN1 HNF4A
